Relations of Homo sapiens AFP in MSigDB transcription factor motif sets, through Pathway Commons

AFP has its expression controlled by CUX1; ESRRA; HNF1A; PAX4; STAT1; VSX1.